# acid-amino acid ligase activity

Organism: Schizosaccharomyces pombe
Source: Gene Ontology annotations
Aspect: molecular function
Evidence codes: EXP inferred from experiment; IEA electronic annotation

Catalysis of the ligation of an acid to an amino acid via a carbon-nitrogen bond, with the concomitant hydrolysis of the diphosphate bond in ATP or a similar triphosphate.

Genes annotated directly (3):
- sib1 (ferrichrome synthetase Sib1): enables, EXP PMID:16502473
- met7 (folylpolyglutamate synthase Met7): enables, IEA
- fol3 (folylpolyglutamate synthase): enables, IEA

Further genes annotated to more specific terms (6):
- ade7 (phosphoribosylaminoimidazolesuccinocarboxamide synthase)
- gcs1 (glutamate-cysteine ligase Gcs1)
- gsa1 (glutathione synthetase large and small subunit Gsa1)
- pan6 (pantoate--beta-alanine ligase Pan6)
- pby1 (tubulin-tyrosine ligase)
- ppc1 (phosphopantothenate-cysteine ligase)

Identifier: GO:0016881
Synonyms: peptide synthase activity
Parent terms: is a ligase activity, forming carbon-nitrogen bonds
Child terms with annotated genes: tetrahydrofolylpolyglutamate synthase activity (2); glutamate-cysteine ligase activity (1); glutathione synthase activity (1); pantoate-beta-alanine ligase activity (1); phosphopantothenate--cysteine ligase activity (1); phosphoribosylaminoimidazolesuccinocarboxamide synthase activity (1); tubulin-tyrosine ligase activity (1); dihydrofolate synthase activity (1)
